# epidermal growth factor receptor binding (GO:0005154)

Organism: Danio rerio
Source: FishEnrichr library GO Molecular Function 2018
Set type: genes annotated to a Gene Ontology molecular function

Genes (13):
btc lingo1a lingo4a erbb4a tgfa epgn hbegfa lingo4b erbb4b si:ch211-170a17.1 hbegfb areg lingo1b
